Organism: Homo sapiens
Source: Harmonizome dataset GWASdb SNP-Disease Associations (part 2 of 2)
Set type: disease
Association: gene-disease associations by manual GWAS curation
Measurement: genetic association by data aggregation from genome-wide association and other genetic association studies

Genes, continued:
PSORS1C2, LOC338667, MAPK14, EXOC6B, DDX20, PPP6C, CCDC175, BCL2, KIF16B, BCDIN3D, ALX4, ATR, IPPK, RPS6KA5, ADPGK, GLCE, PDE6C, SYCP1, CDC6, HEPACAM, KRCC1, LOC100507205, DOK6, PRKAB2, PRKG2,
NUDT21, GPA33, TNFRSF1B, FAM20B, DIO1, SEC14L1, AADACL4, POLR1D, PLPPR1, AMZ1, ZNF441, ST6GALNAC6, SAMD5, EXT2, ACBD3, CDC7, FLNC, CTSB, TFEB, TMED7-TICAM2, STOM, TRIM6, SERPINA5, BMPR1B, ZNF8,
TUT7, GZF1, SSR3, TNFAIP8, ANGPT4, ST6GALNAC5, TRAPPC8, MAN1A1, JPH3, SLC24A4, KMT2E, LRP11, ABCA7, FAM178B, SRBD1, DSG4, IL6, CRHR1, AARS1, ST6GAL2, HCG27, VAX1, CFAP53, MMP26, PHIP,
KANK4, ZNF451, PCDHB3, PEAK1, ASIP, PTGES, ARMS2, GABRE, COX7B2, OR7G1, NTN4, HORMAD2, TEX41, NMS, SLC39A12, TBC1D31, SPEN-AS1, ALS2, ME3, HLA-DRB1, TBL1X, MICAL3, SLC35B4, CPO, AHCY,
SLC16A9, RHOBTB2, GUCY1B2, HECTD3, SANBR, MAP3K11, ATRNL1, CCP110, TMEM260, SH3RF2, MANBA, RALGPS1, INIP, PTEN, PGPEP1L, HAS3, SYNPO2, GULP1, SMCP, BLTP3A, RASSF6, LOC399715, MPPE1, TBCD, PNPT1,
SYT14, LHX6, KIF17, LOC285423, OSBPL9, INKA2, APLF, TRPC1, NFIA, PCNX1, TMBIM4, EMBP1, SRI, CDHR3, KCNJ9, VKORC1L1, CENPC, RPH3AL, KCTD1, PCDH7, IFNGR1, UBE2J2, PANX1, TPCN2, PYY,
TRIM29, RETREG1, ATP8A1, SATB2, BEND3, DTHD1, ACOX1, INVS, INPP5F, SLC38A7, CFAP100, SBNO2, ATXN7, EPAS1, COPS9, BCL11A, IL12A, CYP4A11, SCML4, ELMOD3, TMED3, LOC392232, EPHA4, FER, USP45,
STT3A, SH3YL1, MUM1, SSTR2, PAX9, SERAC1, NRG2, LOC100506944, CCDC141, CAD, CFH, UBE3C, TTC23L, TMEM106B, LOC339666, CLCN3, KNSTRN, CFAP221, LY96, AIRE, DIPK1B, LRRC4B, GGH, DDOST, MAP3K20,
LOC646730, ALOX12B, COL18A1, TMEM225, PIGL, PODXL, CERS3, NINL, CAV2, ZFHX2, HOMER3, PTPDC1, CTSA, ANKRD50, DUOX1, FAM53B, SAA2, PLEKHA2, SPART, RNF8, HAND2-AS1, SFSWAP, UBE2D3, PDCD1LG2, SPEN,
HERPUD2, MTMR7, ZNF350, ADGRG5, CATSPERB, YPEL2, PRCP, ACVRL1, EXOG, TBX10, IL34, FAM174A, VPS72, FDX1, KCNK17, ELSPBP1, AUNIP, POU1F1, GUCY2GP, TTC39A, ANO7, KCNJ15, HEG1, DCDC2, SLC37A1,
KCNJ4, GABRG2, CORO1C, P4HA2, ZNF57, SCAI, SLCO1C1, GPR20, NCKAP5L, FANK1, EFCAB6, FLI1, LINC01194, GRM4, PCGF3, IQCN, MICU3, DHX32, RNLS, RTL1, GLIPR1, DPY19L2, LEMD3, CRX, SLC6A13,
LOC100506023, GEMIN4, CDK8, MADCAM1, CNOT6L, IL38, XPNPEP3, ESPL1, AJAP1, TTC41P, GPATCH1, REXO6P, DNAH9, DGKH, COX4I1, TMEM135, MAP3K13, CBFA2T3, PUS10, ABL2, FAM187B, PHACTR1, CDHR1, ALPP, MMP17,
KRT71, FGD3, SLC13A5, KRT76, ZNF717, MARCHF11, ZCCHC14, PINK1, PLEKHG7, TMTC1, TSPAN15, TAFA4, ALPI, TFDP1, STPG4, KYNU, WDR93, DAXX, RNF13, NDUFAF1, XIRP2, CYRIB, HS2ST1, MACF1, BMERB1,
RPA3, ING3, ITGAX, SDCCAG8, MED20, PBX1, NHERF2, ASB7, ARVCF, CDHR5, TTC38, ZNF836, ENO4, IQGAP3, TAPBP, MATCAP2, TKT, C7, SEC14L5, DENND4C, TGM1, IL1RAPL1, SULT2B1, ACOD1, CCDC190,
SEMA7A, HRH1, ODF1, ERO1A, FITM2, ANKRD44, LINC00507, CTSC, BCAR3, MTFR1L, RPS18, CHIT1, ALDH3B1, RHOJ, TTLL5, FBLN1, LEKR1, NFIC, GIMAP7, ID4, TRPC7, TEX10, CYB5A, CD28, C4BPA,
LOC339529, CRYZL1, SLC6A20, DDX6, DERA, EGFLAM, KIN, ITPRIP, SMR3A, ADAMTS9, CNGA3, SMS, MITF, TNFRSF21, IL12RB1, PRR5, EME1, TULP4, IKBKB, TXNRD1, MIDN, IGFBP4, RTN4, BRIP1, ACR,
SNTB1, RMDN2, SMAD7, CPPED1, NT5DC1, ANKRD53, CDON, CCDC60, C13orf42, ASB4, LINC03122, APOLD1, L2HGDH, CDH17, CNGB3, PGBD5, TMEM170A, D21S2088E, FLVCR1, SEC16A, COL2A1, MEGF10, VSTM4, OTUD7A, KRR1,
HAPSTR1, ZNF676, BRINP3, CRYBA4, CAPN9, C8B, FOXO6, UBE2G1, SLC25A21, TTC13, RNF149, OR6T1, SRPK1, KCNK3, PABPC1L, FBXW7, LRRC31, LMTK2, GABPB1, GNAO1, ADA2, KCNK13, BAIAP2L2, KCTD19, PLEKHG4,
HMGXB4, TRIM61, CCDC47, BIN1, BASP1-AS1, CACNA2D4, POLR2A, DHRS12, KIF5B, OR2L13, DYSF, LINC00189, RPP30, PI4KB, INPP4A, KCNA2, EVC2, ACACB, MAP3K5, INMT-MINDY4, SYTL2, MRPL1, GJA5, HTR5A, RAB3C,
GSPT1, NFKB1, PGLYRP4, JKAMP, SAMD3, PROC, SH3PXD2B, TGFBI, ARMC2, PKN1, CLCNKA, TCP11L2, SGSM1, RBM18, TBC1D23, FBXO17, LOC100505498, GREM2, GJA9-MYCBP, HS3ST2, IFT25, CTXN3, KIF13B, ZC2HC1B, PFKFB2,
SPATS1, NFATC1, TSLIG3C, CLASP1, CLUL1, GASK1A, LYN, LINC00466, TMEM63C, MFAP5, RNF34, OXTR, TFRC, EFR3A, KANSL1, PDSS1, LRRC36, EI24, SCOC, SH2D4A, PAX2, DIPK1C, SGMS2, TNIP1, MED11,
LOC100507443, FXYD1, GABRG1, LOC645513, EPHB2, CDYL2, ALDH7A1, MFHAS1, ASCC3, CTSD, ITGB8, LOC646626, SACK1H, JAK1, CASP8, ACOT13, PHF21B, GDNF, RNF17, MR1, VTCN1, ADGRA3, LOC100128242, FBXL21P, CDKN2D,
NIPA2, ELP4, AAMDC, LRRC42, SNHG28, CENPL, NCOR1, LDB3, AK5, MYO7B, LARP1B, ZBTB44, SLC25A37, GAP43, MEF2C, TSPO, ARPIN-AP3S2, TTC9, PLIN3, STON1, HPF1, TSPAN8, FOXP2, PPL, STRA6,
CARMN, WNT9A, RCAN2, BORCS5, RASGRP4, TMCC3, SNX10, GET3, L3HYPDH, PVR, KAT14, NCAPD3, CFAP144, SLC4A5, DEF8, ADTRP, CHKA, MRPS33, CDH20, TMF1, GPR183, ETFA, ZRANB3, CNBD1, LOC400682,
KCTD15, LSAMP, HSPA12A, MGAT4C, PBLD, GSTA5, GCNT2, CPAMD8, HAGH, TTC19, PLEKHG5, NT5DC4, PPFIBP2, C5orf46, LMCD1, IL15, DNASE2B, SNCAIP, PNLDC1, DDX31, RALGAPA2, EFTUD2, ERP44, ATP8B1, MYO18A,
SPNS3, PRTG, FABP2, EFNA5, MEIS1, MOB3A, WIPF1, ANKRD42, PELI1, NUP214, LOC158435, PLCG2, DEMA1, DICER1, ULK4, MYO7A, ARHGAP8, SAGE1, ATL2, LOC100507175, ZSCAN16, CAND1, SCN5A, PNPLA1, CADPS2,
LAMA4, TM4SF4, CLEC17A, COG5, MIER2, C9orf72, STAC, FCRL1, L3MBTL4, NBN, UBE2N, LAMB1, MIRLET7BHG, JARID2, HMMR, CHD1L, SF3A2, PYHIN1, KIAA0825, DTD1, PTPN12, DNAJC15, NR2C2, TMC5, ADAM22,
PTDSS1, PRG2, CCDC28A, DNAH5, BNIP3, MTHFSD, LRIG1, TBC1D5, NCOA1, RCSD1, LOC729950, RHOBTB1, ESF1, ADAMTS15, FAM3B, SLTM, SH3BGR, FAM20A, CA5A, HGF, LOC100505474, SOAT2, UBTD2, VWA8, CSRP3,
NUP160, GFRA2, TRIB1, L3MBTL3, CASP4, ERV3-1, DCDC2C, SCLY, OSTF1, KDM3A, SPAG9, ADAMTS16, PPP1R14A, MLKL, PEX7, JAM3, NUP85, NDUFS1, RTF2, ASPA, PRDM11, FRMPD2, DMAC2L, C10orf105, LYST,
ZGLP1, ZNF212, SLC45A1, MRPS18A, LINC00511, ZNF282, POLR2B, SYVN1, USP48, TAFA5, VIP, SIPA1L2, FLRT3, CER1, DIAPH3, TCTN2, SH2D3C, SLC7A8, PFKFB3, TTPAL, ADAMTSL4, EFNA1, ROBO1, KLRC1, MCF2L,
NCLN, B4GALNT3, SIRPA, WFDC1, PP13004, SPIRE1, RSPO2, PIP5K1A, ANP32CP, C4BPB, HIVEP1, TRMT10A, COBL, TRPC6, FYB1, CD48, MAP3K7, ARHGEF28, GBF1, SLC1A3, C7orf33, MYO5C, FLJ45831, CHCHD5, HOPX,
THTPA, GALNT14, PIK3R5, LRRC2, CFTR, ARGLU1-DT, NPTN, NPSR1, GBP6, CXCR6, FGD5, SUMO3, C1S, DSG1, C12orf57, LOC100506368, FGF2, ATRN, C11orf24, ADD1, IFITM10, TLCD4, KLF6, SPIDR, GALNT15,
TMEM45A, DHRS3, SLC15A2, FZD4, LILRB4, COL6A3, GPR139, KIAA1614, RNF217, TMEM81, RALGPS2, VRK2, FCHSD2, XPO1, MBP, P2RY2, FRMD7, MYH14, ROPN1, GLP2R, CADM4, ESPNP, ZNF592, ZBP1, FA2H,
ADAM30, C1QA, LOC643770, SLC1A1, LOC63930, MROH8, LIN52, NUDCD3, CCDC146, SLC25A43, LCP2, ZNF714, PIK3C2A, STK38, PTGR3, EED, CEMIP, ACSS3, MAP3K9, MAPRE2, PLEKHG3, ABCC6, TAS2R8, STXBP4, GLG1,
MCF2, UHRF1, NPR2, SLC6A7, LINC00299, FRRS1L, LOC100506497, CACNA1I, RAP2A, PKD1L2, CRB1, TTBK1, ZDHHC7, DNAAF19, KRT35, ALDH3A1, MORN1, ARFGEF3, HADHA, CELF4, MAPKAP1, CEMIP2, RPN2, TRIO, NIPA1,
ACSS1, KRT2, OVCH1, KCNK10, SLC16A7, ARHGAP6, UNC5B, SNED1, RFC2, NPAS2, PCCA, CLDN16, ENTPD5, PPP2R2B, DPP8, RAB27B, USP10, LRP6, MRAP, CYRIA, SLC2A13, NGEF, SCHIP1, STN1, ANKRD46,
FRAS1, XRN1, ZBTB35, TMEM51, LOC100287651, RGS13, RNF144A, ZFAND2A, TRIM34, KATNAL2, CXCL13, SNTA1, CLTA, GGT7, RAB40C, TTC3, NAPB, SIK2, MAL2, TRIM44, MAP3K7CL, IFT46, SH2D4B, ANKRD6, TSPAN9,
CSGALNACT1, SLC25A51, ARHGAP18, HPGDS, ZNF100, ELF1, IL18RAP, CHCHD6, GLE1, DGLUCY, SNAP47, FAM149A, NCOA6, TECRL, NUCB2, ZNF551, KCTD20, PLSCR2, PXT1, DDX10, PLEK, ZNF597, GBE1, FN3K, CCR5,
SERPINA4, CDH8, BTBD10, LOC400958, CRMP1, DLEU7, ODF2, KBTBD12, DECR1, EHMT1, ETS2, LYPD6, DLX6-AS1, RAB5A, METTL14, TDO2, NIPSNAP3A, SAMSN1, RAX, PGCKA1, BICD2, LOC285889, UCHL1, CYP2C9, SKAP1,
PSMA5, PCDHB4, EMILIN2, WFDC3, TSN, FXYD3, ATP1A1, NCR3LG1, PSMD9, PDLIM1, SELL, CPQ, RAB28, GRM6, IKZF2, NECTIN1, CSN1S1, CT45A6, MYO19, ZNF516, IPO7, LDLRAD1, NSMCE2, UBAP2, ZNF417,
MPC2, DELEC1, TASOR, ATE1, BIK, ENO3, PLCL1, TMEM201, CHD7, BLOC1S5-TXNDC5, C4orf17, PYROXD1, ZNF804A, PIGU, SLC17A9, ATP6V1H, KIF13A, ANK3, TCP11, ASPN, PNPLA7, SUSD6, NPTXR, CDK14, BEND5,
STIM1, HSD17B3, ECM2, MYBPH, FOXJ3, PLCZ1, PJA2, ATP13A4, GRAMD2B, EPB41, CAPN2, KIF14, ADAMTS6, GTF2E2, TRRAP, RAPGEF4, SVEP1, C2CD2, SNX30, KLHL20, RWDD2B, DACH1, ADAMTS5, HSDL1, F5,
UBE2R2, MUC16, RORC, ARSJ, SERGEF, FASTKD3, NUP35, ZDHHC2, SMTNL2, ESS2, ARHGAP17, DLGAP4, MMP16, MINPP1, CFAP47, MMP24, MLLT11, TLL1, CA6, OPALIN, ADH7, EYA3, GNAT3, MCUB, SIDT1,
KCTD8, LXN, CREB1, CYSTM1, TLE3, ELOC, MUC4, CANX, DNAJC3, CLEC6A, GAS7, RAB30, CDH22, NTF3, NECAB1, SLC9A2, IL13RA1, GNG12, RHBDD2, SOHLH2, TG, AHSA2P, TMTC2, PEX13, MPP4,
ZNF697, TRIM10, GUCA1C, EPB41L1, PHLPP1, KLHL25, EYA1, ATG5, WDR36, DLST, ADARB1, KIF4A, NHEG1, CATSPERE, KDM5B, LAMA3, SULT1E1, UBXN8, GATC, AXIN1, ZC3H7A, DACT2, TFAP2D, SGCD, MBD1,
DFFB, PUM1, CPNE8, VPS13B, APBA2, MUSK, CRBN, HTR1E, RAB3IP, BRCA2, TOX3, ZPBP, ADAMTSL3, MAK, MYOM2, TULP1, TSHZ3, PLPP4, PLEKHH1, ENOPH1, ZNF430, SLAMF6, KRT33B, C8A, TESK2,
ADGRE5, WDR88, STK40, NCS1, CD2AP, USP22, TAS2R10, BFSP1, RCVRN, AP4E1, CCDC138, TMEM245, TRIP12, INTS3, MYLK, TPM1, ST13, HDC, TMEM255A, PRDM15, OLFML1, HCRTR2, UNC13B, PXDNL, GRIA4,
CUEDC1, FMO5, JPH1, LOC100131564, FER1L6, STXBP1, ZCCHC24, WDR7, CTTNBP2NL, SMARCB1, RYBP, TSPYL1, KIAA0319L, SIRPB2, PIK3CG, ELP1, ZNF827, MKKS, PARD6G, CARD18, IPO11, P2RX4, ACKR3, CNST, SCMH1,
MGC27382, CENPP, GALNT7, ECPAS, MAPK4, MYOCD, KRTAP16-1, GPR87, KIDINS220, SLC4A7, CNOT1, ZNF462, POLE3, CAND2, CAST, IDH3B, KBTBD2, PDCL3, VPS41, SPATA4, GLB1, ZNF454, ORC1, SLC1A7, CMTM7,
FCHO2, LRTM2, DR1, COL4A6, ENPP1, CSNK2A2, SGPP2, SEH1L, LOC400685, RABGAP1L, BBOF1, WDR1, PRODH, ADAMTS12, FGD4, TADA2B, BCL2A1, MPHOSPH10, ZNF83, ZNF578, IL4, GLT1D1, SELP, PPP3CA, BMPER,
ARHGAP28, RFWD3, TMEM117, ZMYND11, KMT5B, NDUFS2, CHSY3, PLCD3, PCSK6, TEAD1, ZFYVE16, ALDH6A1, PNMA5, DCTN4, AGPAT5, RBP2, FANCL, HMGCLL1, OSBP2, GABRB2, RCAN1, XPNPEP1, CDK15, ATF2, LARS2,
STAM2, LRRK1, SLX4IP, SYCE3, TMED5, MAF, SPMAP2, DNAH12, OR1N1, ABCC13, HS3ST3B1, PHEX, MARCHF3, RRBP1, CFI, DOCK11, COL15A1, CACNA1A, ELF3, RAB36, EXTL3, MRTFB, LOC152225, BMP1, MIR9-1HG,
NAP1L4, MACC1, LY9, RASGRF1, ABRAXAS2, MTHFD1, GTF3A, FBLIM1, ARHGAP44, ROS1, GFM1, FARP2, PPP2R5E, SLC27A6, ESD, LOC100506272, TRIM9, ST8SIA6, TNNT2, TNIK, SPATA18, EXOSC3, PARD6B, LOC100506474, TM7SF3,
NDFIP2, COL6A5, MPZL1, SMIM3, ITGB6, CSF1R, NRCAM, MIR4500HG, CEP89, DGCR2, GGCX, EOGT, SUGT1P3, POLB, SNTG1, MICAL2, CCDC18, RAB40A, HPD, SLC35F3, NAALAD2, ITIH5, RYR1, RIMKLB, MAP3K2,
ZNF155, CCDC171, SALL4, SIPA1L3, RBM19, OAT, WDR17, SLC25A4, TNFRSF11B, ZNF420, TMEM176A, ACOX3, LAMA5, ITM2B, MRE11, HGD, ATP8B4, TREM1, MKX, GLDC, LHFPL2, MYBPC3, GOLGA7, DYNLRB1, KCTD17,
CHRDL1, LPAR5, SP4, ANXA13, CFAP20DC, FERMT2, XPR1, DNAH17, ADGRE4P, LOC100506371, CCNE1, FABP3, AOX2P, NFYC, BTNL8, SPATC1L, ZNF678, ITGAL, AICDA, RNF26, SLC67A2, EDAR, MAP3K8, AKNA, LINC02901,
COL9A3, LTN1, MAL, SUN1, TFB2M, VAX2, TPST2, PDE6A, ADAMTS7, GMEB2, DNMT3B, PARP1, SAXO2, ZNF710, TRAPPC13, PQBP1, LY86, RPRD2, MARCHF10, COL21A1, PGAP1, ST3GAL3, SH3GL3, WNT6, MAPK10,
CEP55, TANGO2, CFAP251, QRFPR, LOC390877, ITCH, COPZ2, FKBP6, CCT2, PTGR1, ZNF423, DNAH14, FUS, KCNH7, PUS1, ACO1, UBE2Z, ALPK3, PPP1R36, CYP3A7, ADD3, CECR3, PAPPA2, YPEL1, PLA2G3,
ATP6V0A1, LRPPRC, RAD23B, F9, SOS1, LRRK2, NUF2, INTS7, ZGRF1, POMGNT2, POC1B, PI4K2A, FAM167A-AS1, DOP1B, SLC9A4, FHAD1, PHF11, CPLX4, MCHR2, TMPRSS11A, ATP2B1, PROSER2, COLQ, COL6A1, MFSD1,
GHRL, LINC00548, PAN3, NR1D2, CYP4F22, BNIPL, GYG1, ZSCAN4, NPHS1, OR13C5, MPPED1, MFRP, CHST8, CALB2, PPP5C, GABRR2, NCOA3, ICE2, LOC729911, RERG, ZNF292, ITGAM, ZCCHC7, CDK5, SLC18A2,
LAMB3, CREB3L2, ZNF485, PTGER3, PPP1R12A, ZPBP2, ZBTB40, PRKD1, PLSCR1, GABRA2, PLEKHA3, GAREM1, TDRD5, DOCK9, LOC285768, ADGRF5, TAGLN3, BAG1, ELMOD2, APPBP2, TGFBR1, RPS6KB2, TSKU, STK35, TGOLN2,
LOC100128988, CYP1B1-AS1, MREG, DLGAP3, UBR5, BRINP2, MAD2L1, AKR1C8, YLPM1, BPIFB4, RRP1B, LOC100505835, LOC644554, NUMB, MARCHF4, MGAT5B, MUTYH, ELOVL7, CHAT, CPA6, ZNF532, CRTC3, MRPL3, SUZ12P1, LOC440600,
PRDM6, PART1, MCC, SDR9C7, SIM2, FASLG, LRCH1, SEC23A, UCP2, NDUFS4, RBM20, TEX14, A1CF, NUAK1, ACTL9, PLCE1, HELZ, ATP6V1B1, KCNK9, SMC5, OBP2A, HPN, GALNT17, CLCA1, RPS27L,
NEK2, DISP1, P2RY14, RPS6KA1, MASP1, NLRP14, HK2, ZNF431, BAZ2B, H2BC12, FBXO21, LOC100133207, ABHD11, BACE1, OR5M11, DIRC1, GCM1, EZR, ANKRD27, TRHDE, FNDC1, CCDC110, MNAT1, GTPBP1, DDIAS,
LOC100507662, SNX11, PTPRE, UTS2B, RFX2, HIP1, TJP1, SCN11A, LIPJ, POGLUT1, WDFY3, TMEM87A, EMC2, CALCR, MTF2, ZNF831, STYXL2, CHM, ALOX5AP, DIO2, AGTPBP1, PIGK, SYT16, ABITRAM, HFM1,
CTNNAL1, CD80, SETD1B, SSH1, HMCN1, MRPS6, TTF2, THBS4, NDUFAF5, C1QTNF7, C12orf56, PCM1, LOC100505718, ANKMY1, LAPTM4B, WFDC13, CRAMP1, MS4A7, XPO5, C12orf42, RERE, ESR2, HSD17B2, BICDL1, MAGEB16,
LOC100288974, ANPEP, FLACC1, LOC339862, DCPS, PTGIS, SPATS2L, SLA, SHTN1, DENND2D, CHSY1, ADGRA1, CBR4, ACADM, ERMP1, CTDSPL2, CFAP54, DEPDC1B, SRSF3, FXR1, EEF1E1, BRWD1, UBE2L6, TBC1D8, INCENP,
RETREG3, TELO2, WNT7A, IL33R, DAB2IP, ATP1A1-AS1, TIMMDC1, ARHGEF38, GPR15LG, CLN6, EPHA1, SULF2, ARAP2, MAPKBP1, AGR2, CSK, ENDOU, PODN, CIBAR1-DT, AIMP2, MGA, ANO5, ZFP69B, NOL10, NCOA2,
ASH1L, SIL1, MCPH1, SPN, SEC31B, LINC03147, RAMP1, NDUFC2-KCTD14, EIF6, WT1, JPH2, NPFFR2, CUX1, ZFAND4, UNC5D, LARP7, PDZD8, MAP3K14, NREP, LAMC3, FBXO7, GHRHR, SGMS1, SUMF1, COG6,
DYNC2LI1, CLNK, UBE3D, JAM2, DNAI7, PIK3R1, DISP2, CNDP2, IFNAR2, HEATR3, FREM3, TPD52L1, MXD4, TRAM2, PTPRF, CD36, DBF4, TC2N, ELMOD1, ZNF618, AKAP10, CENPF, IGFBP1, ANKRD26, HOXA-AS3,
VASH1, NEIL3, SPATA33, ESYT2, UBP1, LOC388210, UBE2E3, SCIMP, CTNS, RECQL, KDM4A, ITGB5, GPR19, LIPG, SMOC2, BTRC, CNMD, CLEC9A, TRPM7, SPTLC2, ENPP4, HEYL, ALOXE3, IQCE, ALDOB,
C18orf63, RPL41, SERINC3, PARP15, PNMA3, THAP5, AKR1C3, GREM1, DAPK2, EPS8, UPF1, COP1, ZNF787, CHD2, DCAF12, LOC285593, RUFY1, KCNMB1, LINC00309, RGS21, USP43, SPATA13, STAP1, MMD2, ACTR3C,
SREBF2, KCNJ5-AS1, ALG6, LSM2, AASDHPPT, HAPLN3, IGSF9, CHPT1, PGD, IHO1, ANKRD33B, MYL6, CMYA5, LOC285692, KDM4B, ITSN2, EXOC1, LYSMD2, TFEC, IFT54, SLC10A7, CDH7, TRAP1, STAT3, ZNF418,
LOC100506688, SLC5A9, AGK, FANCC, DKK2, C1orf94, IMPA2, KDM1B, COMMD1, SLC2A9, DCBLD1, UBE4A, IARS1, LOC100288866, PROM1, COL5A1, ARHGEF26-AS1, ART5, PMEPA1, PURA, COA1, VTI1A, PRXL2A, ZNF398, RRM2,
CBFA2T2, CNDP1, SGK3, DDR2, GLI2, RIMKLA, DGUOK, MAGEA12, TET2, CDCA2, ZNF148, LONRF2, IMMT, GALNT16, ZNF180, PELI2, TAL1, SNRK, CHTOP, ALPL, NEK6, SNX19, TANGO6, SHROOM4, MAP1LC3B2,
SPMIP3, POLA1, ST8SIA3, IRF8, ITSN1, RGS10, SLC22A16, SF3A1, ZNF664-RFLNA, ARHGEF10, ANKRD11, SLC36A1, OCM, DMXL1, LOC100506974, ATP11A, C14orf132, ZSWIM9, SPPL2A, CLDN11, IL17RA, TASP1, KRT15, ERCC6L2, PPFIBP1,
RBPMS, HK3, WIPF3, TTL, SLC23A2, DENND5B, CCDC136, AGPS, LOC644717, LINC01550, C21orf91-OT1, F7, IL5RA, WNT11, MTHFS, PRSS35, IFI35, HABP2, CD300E, LINC03124, SP3, RGS20, FGF9, SLC46A2, TBC1D10A,
CHRM5, TNRC18, TLN1, SP2, ZNF280D, ITGA1, IFT80, BFSP2, EML4, MACROH2A2, TXNL4B, ATG4D, SLC25A46, ST3GAL5, RPAIN, PLEKHM3, IQSEC3, ANKFN1, CST7, IGDCC4, LIN54, TTLL3, CCND2, FAM185A, EPB41L4B,
EML1, LOC100507065, LOC100505918, AWAT2, ACSL1, COL25A1, PI4KA, HDX, PROX1-AS1, GPR156, AFG1L, GARIN3, SMAP1, GLTP, CCDC181, TCTN1, ASTE1, ATP2B4, ZIC5, ERICH6B, DBNDD1, RAB1A, USP36, RNF181, RUNDC1,
UBAC2, MED12L, FNDC3B, ZW10, OCA2, PEF1, PLA2G5, LRRC8A, ETV3, RBM14-RBM4, PLCL2, ADAMTS18, EPHB1, ETV6, LOC284294, GABRR1, PNLIPRP1, BATF, NHLRC2, S100B, GOT1, KIFAP3, KIF25, TAMM41, RELN,
HLF, NRP2, RNF130, CLEC2B, GRM3, KHDRBS2, STRIP2, SLC13A3, FAM219A, LOC100506639, DNAJC27-AS1, PPP3CC, IFI6, FAM91A1, RAP1GAP2, ZNF214, LYRM9, DTNBP1, CARINH, MYPN, TTC29, IL36R, C10orf71, DNAJC27, PAQR5,
SLC40A1, SLFN13, LOC339593, FAT2, ZNF623, ASTN1, PAPSS1, WWC2, FAM227B, SETX, SVBP, FAT4, LUM, TFB1M, PDE6H, WDR75, TOPAZ1, GRIN2A, EDEM1, GXYLT1, LINC00540, LRRC8D, ZNF268, ETV3L, RBM25,
GTF2A1L, AMOTL2, PACS2, MLX, MXI1, ARHGDIB, MYBPC1, ENAH, ADAMTS19, SPRING1, SHMT1, ZNF569, SNAP91, MRPL40, DCUN1D1, PRPF18, LOC401324, AVL9, CST5, CRPPA, TRAPPC11, FAM238C, PYGL, CALN1, CLLU1,
HSD52, C16orf46, DKK3, MAP3K21, PCDHA1, FBXO38, NLRP13, NLN, DCDC1, SPMIP2, SSH2, IL17A, ARHGEF12, RGS8, TMEM87B, PDZRN4, FAAH, CCDC73, KLF13, CASP5, IL17REL, SCNN1G, PRUNE2, TWSG1, APPL2,
AXDND1, SLC4A4, NKAPP1, SNTG2, RFC4, DNAJC1, U2AF1, AKR1B10, SYT2, NUP205, ST7, DRC5, CLCA4, SCAMP1, XKR4, TTLL6, SH3TC2, GUCY2EP, MAPRE1, OTOGL, PADI1, FTCDNL1, CYP27C1, DPPA4, LIAS,
PREP, STAU2, C9, RFX7, SEMA6A, GYG2, GAL3ST3, SNF8, TCF7L1, LOC349160, CPN1, CABIN1, SUSD1, METTL13, PZP, TBX4, MCOLN2, AKAP7, CSN3, UMPS, EIF2AK2, LOC283194, PPA2, TGM5, TMEM220,
C8orf44, TEP1, CFAP65, AKR1C6P, FRYL, COTL1, GFRAL, ACTL6A, TPH1, CKAP2, VEPH1, MPPED2, CECR2, CHDH, WNK2, USP6NL, CIT, NYAP2, MEST, IL1A, CD9, CCDC14, DEFB1, MRPL14, ECM1,
PKNOX1, UQCC2, NMNAT3, TARS3, CORO2A, GIMAP4, PPP1R1C, ZNF708, CPSF3, NOD2, LOC400794, CS, BTBD9, NUP88, LMO2, SLC3A1, TOR2A, NCOA7, FAM168B, VSTM2B, DCUN1D2, STPG2, NEURL1, C12orf75, CES5A,
HIKESHI, FUT9, OTOP1, PACRGL, DEFA4, TPM2, SLC30A6, TLN2, TPK1, CAMSAP2, EMC8, SH3PXD2A, PPP1R14C, CENPO, FLRT2, CHEK1, ADORA2A-AS1, SRSF12, GPR137B, HCRTR1, STK31, LOC389033, UBLCP1, PAWR, TACC1,
DIAPH2, PKD1L1, MAML1, ZBED10P, TNC, ELAPOR2, PRAG1, LOC100128398, TFAM, SOX13, EIF5B, ZNF300, STX1B, EFCAB11, NGF, KATNIP, GTF2E1, CC2D2B, MRPL46, GNAL, THUMPD3, GFOD1, USP49, MRPS11, STX18,
MKNK1, C4orf33, NLRP5, CD200R1L, SLC22A10, SYTL5, SLC52A3, DERL1, PCMTD1, RAD52, CAP1, MIR9-2HG, CNNM4, TFDP2, CAB39L, MEOX2, VPS53, APCDD1, IL17RD, LPCAT1, STAU1, HADHB, OPA1, AOX1, CLEC1A,
ATAT1, FIRRM, RIPK4, IVD, ATP1B4, ESYT1, RFX8, FAM167A, E2F7, SMG1, TTLL9, TNFSF10, RAB12, KRT32, OTUB2, VAC14, CYP39A1, TMOD2, PCGEM1, IL2RB, UNC80, BTBD3, FAM194C, BCLAF1, GPR65,
TBC1D9B, ABI1, GALK2, ERN2, PIGT, ALS2CL, GTF3C4, JHY, RIPOR2, SMCHD1, PACSIN1, KLB, SLA2, KCNH8, CALHM4, RIOK2, NINJ2, KLHL12, PEDS1, VN1R2, CCDC172, ATP10B, SELENOS, CRISPLD2, CIAO2A,
OLFM3, POR, PXDN, LITAF, RAB6A, PLCB2, TMEM86B, QKI, KIR3DL1, FCER1G, EBF4, ASCC2, CBLN2, GPR176, SFTPB, MRPL47, WRNIP1, UGT2A1, SYT11, ZNF606, KCNJ16, LINC00303, ECHDC3, RERGL, PSTPIP2,
PGGT1B, P2RY1, LIPA, CCDC170, MB, ZGPAT, KIAA0319, C1orf87, ZC3H12C, LOC283299, LOC286114, ZFP41, QSER1, SRD5A1, PMP2, GLRX, METTL21A, SIRT1, LINC00310, LOC730102, PKP4, RABIF, SLC20A1, JAKMIP2, ZFYVE9,
CDYL, HP, MBNL2, OAS2, ERCC5, DIPK2A, SERPINB8, TSLP, MANSC1, RPS6KA4, SLC45A4, NEURL1B, LINC00474, KDM5C, RCL1, ENTPD1, GPR180, VMP1, COL16A1, LYPLAL1, EIF4ENIF1, GLB1L3, HADH, CEP162, IL1R1,
ASNS, DDX27, PDE1A, TBX1, CNEP1R1, PHYHIPL, RIC8A, MRO, AIFM2, DCLK2, PXDC1, CPXM2, SMYD4, DNAI4, JAG1, COL17A1, ATP2C1, IMPG2, CDSN, TIA1, BMP5, CPED1, NEK10, PRDM1, KIAA0930,
TNFRSF8, ZIK1, ANKRD20A8P, LOC100507616, MYOF, GNRHR, EHBP1, SLC22A24, SLC2A1, LOC388882, SCNN1B, LOC643623, LINC00114, SMC3, FDCSP, MTG1, FGF1, RIMBP2, CD163L1, ATXN2L, WWTR1, RALGAPA1, CCDC112, SIX4, CLHC1,
CEP295, TUFM, NID1, CFAP57, PADI3, PEX6, MEP1A, LOC100506178, CYP2J2, RFX3, MTMR3, ULK3, CTPS2, ACTR3, LINC01121, SEMA6C, JPT2, RAB27A, FBN1, P2RX5, LMOD1, LOC100506457, COMMD8, HGSNAT, DISC1,
GARNL3, LGALSL, ADAMTS20, PLEKHA5, UPF2, SMOX, FAR2, SNN, EPRS1, FAM3D, DGKG, ZNF668, RASA3, RASGRP3, KCND2

Gene list: disease of metabolism
A disease that involving errors in metabolic processes of building or degradation of molecules. (Human Disease Ontology, DOID_0014667)
Link: http://jjwanglab.org/gwasdb/gwasdb2/gwasdb2/go_trait/DOID:0014667
